Factor: NCOR2 (nuclear receptor corepressor 2) (part 3 of 4)
Species: Homo sapiens
Database: GTRD 20.06
Method: at least one ChIP-seq meta-cluster of the factor in the promoter, -1000 to +100 bp from the transcription start site

Bound genes, continued:
HSPB1, HSPB6, HSPBP1, HSPD1, HSPE1, HSPE1-MOB4, HSPE1P22, HSPG2, HTD2, HTR3A, HTR3B, HTR3E, HTR4, HTRA2, HTRA4, HUS1, HVCN1, HYAL2, HYAL3, HYCC1, HYI, HYI-AS1, HYLS1, IAH1, IARS2,
IBA57, IBA57-DT, IBTK, ICAM2, ICAM3, ICAM4-AS1, ICAM5, ICE1, ICE2, ID1, ID2, ID2-AS1, ID3, IDH1, IDH1-AS1, IDH2, IDH3B, IDH3G, IDI1, IDUA, IER2, IER3, IER3IP1, IER5, IFFO1,
IFFO2, IFI16, IFI27, IFI30, IFI35, IFI44, IFITM9P, IFNA2, IFNAR1, IFNAR2, IFNG-AS1, IFNGR1, IFNGR2, IFNLR1, IFNWP19, IFRD1, IFRD2, IFT122, IFT172, IFT20, IFT27, IFT38, IFT46, IFT52, IFT54,
IFT57, IFT74, IFT74-AS1, IFT80, IFT81, IFT88, IGDCC3, IGF1R, IGF2, IGF2-AS, IGF2BP2, IGFBP4, IGFL2, IGFL4, IGFLR1, IGHD, IGHMBP2, IGHV3-74, IGHV3-76, IGHV8-51-1, IGKV1D-8, IGKV4-1, IGLV3-16, IGLV3-25, IGLV7-46,
IGSF23, IGSF8, IGSF9, IK, IKBIP, IKBKE, IKBKG, IKZF2, IKZF5, IL10, IL10RB, IL12B, IL12RB1, IL13RA1, IL15, IL16, IL17RB, IL17RC, IL18R1, IL1R2, IL20RA, IL21R, IL22RA1, IL23A, IL32,
IL36A, IL36RN, IL40, IL4I1, IL4R, IL5, ILF3, ILF3-DT, ILK, IMMP1LP3, IMMT, IMMTP1, IMP3, IMP4, IMPA1, IMPA2, IMPACT, IMPDH1, IMPDH2, IMPG2, INAVA, INCENP, ING1, ING4, ING5,
INHBA, INIP, INKA1, INKA2, INKA2-AS1, INO80, INO80B, INO80C, INPP4B, INPP5A, INPP5D, INPP5J, INPPL1, INSIG1, INSIG1-DT, INSL3, INSR, INTS1, INTS10, INTS11, INTS12, INTS13, INTS14, INTS15, INTS3,
INTS4, INTS5, INTS6, INTS6-AS1, IP6K1, IP6K2, IPO11, IPO5, IPO8, IPO9, IPO9-AS1, IPPK, IQANK1, IQCE, IQCH-AS1, IQCK, IQCN, IQGAP1, IQGAP2, IQGAP3, IRAG2, IREB2, IRF1, IRF2, IRF2-DT,
IRF2BPL, IRF3, IRF7, IRF8, IRGQ, IRS1, IRS2, ISG15, ISG20, ISG20L2, ISL1, ISL1-DT, IST1, ISY1, ISY1-RAB43, ITFG1, ITFG2, ITGA11, ITGA3, ITGA4, ITGA6, ITGA7, ITGA9, ITGAE, ITGAL,
ITGAV, ITGB1, ITGB1-DT, ITGB1BP1, ITGB4, ITGB5, ITGB7, ITGB8, ITM2C, ITPKB, ITPKB-IT1, ITPR1, ITPR2, ITPR3, ITPRID2, ITPRIP, ITPRIPL2, ITSN1, ITSN2, IWS1, IZUMO4, JADE1, JADE2, JAK2, JAK3,
JAML, JCHAIN, JDP2, JMJD1C, JMJD4, JMJD6, JMJD7, JMJD7-PLA2G4B, JMJD8, JMY, JOSD2, JPH1, JPT1, JPX, JRK, JRKL, JSRP1, JUN, JUNB, JUND, JUP, KANK1, KANK2, KANSL1, KANSL1-AS1,
KANSL1L, KANSL3, KARS1, KAT2B, KAT5, KAT6A, KAT7, KAT7P1, KAT8, KATNAL2, KAZALD1, KAZALD1-DT, KAZN, KBTBD11, KBTBD11-AS1, KBTBD11-OT1, KBTBD2, KBTBD4, KBTBD7, KCMF1, KCNAB1, KCNAB2, KCNH7, KCNIP2-AS1, KCNIP3,
KCNJ11, KCNJ16, KCNJ2, KCNJ2-AS1, KCNJ5-AS1, KCNK12, KCNMB2, KCNMB3, KCNN3, KCNQ1, KCNQ1-AS1, KCNQ1DN, KCNT1, KCNV1, KCTD1, KCTD10, KCTD13, KCTD14, KCTD17, KCTD2, KCTD21-AS1, KDF1, KDM1A, KDM2A, KDM2B,
KDM3A, KDM3B, KDM4B, KDM4C, KDM4D, KDM5A, KDM5C, KDM6B, KDM7A, KDM8, KDSR, KEAP1, KERA, KHDC4, KHDRBS1, KHNYN, KIAA0040, KIAA0232, KIAA0319, KIAA0319L, KIAA0513, KIAA0586, KIAA0753, KIAA0825, KIAA1217,
KIAA1549, KIAA1671, KIAA1958, KIAA2013, KICS2, KIF11, KIF13A, KIF13B, KIF14, KIF16B, KIF17, KIF18B, KIF1B, KIF20A, KIF20B, KIF21A, KIF22, KIF23-AS1, KIF27, KIF2C, KIF3A, KIF3B, KIF4A, KIF5B, KIF9,
KIFAP3, KIFC2, KIN, KIRREL1, KIZ, KLC1, KLC2, KLF10, KLF13, KLF14, KLF16, KLF3, KLF4, KLF5, KLF6, KLF7, KLHDC10, KLHDC2, KLHDC3, KLHDC4, KLHDC7A, KLHDC8B, KLHL12, KLHL14, KLHL17,
KLHL18, KLHL20, KLHL22, KLHL24, KLHL26, KLHL27, KLHL28, KLHL3, KLHL32, KLHL42, KLHL7, KLHL9, KLK1, KLK10, KLK3, KLK6, KLKP1, KLLN, KLRC4, KLRF2, KLRK1, KMO, KMT2A, KMT2C, KMT2D,
KMT2E, KMT5B, KMT5C, KNL1, KNOP1, KNSTRN, KNTC1, KPNA1, KPNA2, KPNA4, KPNB1, KPNB1-DT, KRABD2, KRABD5, KRAS, KRIT1, KRR1, KRT15, KRT18, KRT18P28, KRT23, KRT25, KRT42P, KRT8, KRT80,
KRT87P, KRT8P12, KRT8P22, KRT8P28, KRT8P39, KRT9, KRTAP3-4P, KRTAP4-1, KRTAP4-3, KRTAP5-AS1, KRTCAP2, KSR1, KSR2, KTI12, KTN1, KYAT1, KYAT3, L3MBTL2, LACTB, LACTB2-AS1, LAD1, LAMA3, LAMA4, LAMB2, LAMB3,
LAMB4, LAMC1, LAMP1, LAMTOR2, LAMTOR5, LAMTOR5-AS1, LANCL2, LARGE1, LARP1B, LARP1BP2, LARP4, LARP7, LARS2, LASP1, LAT, LAT2, LAX1, LBR, LBX2, LBX2-AS1, LCA5L, LCE2B, LCMT2, LCN12, LCOR,
LCORL, LCP1, LDAF1, LDB1, LDB2, LDHA, LDHD, LDLRAD4, LDLRAP1, LEAP2, LEKR1, LEMD1, LEMD2, LENG8, LENG8-AS1, LEO1, LEPR, LEPROT, LETM1, LETMD1, LEUTX, LFNG, LGALS1, LGALS3, LGALS4,
LGALS8, LGALS8-AS1, LGALS9, LGALSL, LGR4, LGR4-AS1, LGR5, LHX2, LIAT1, LIF, LIF-AS2, LIG1, LIG4, LILRB1, LILRB4, LIMA1, LIMD1, LIMD2, LIME1, LIMK2, LIMS1, LIMS2, LIN54, LIN9, LINC-PINT,
LINC00112, LINC00113, LINC00210, LINC00240, LINC00301, LINC00302, LINC00324, LINC00336, LINC00343, LINC00467, LINC00479, LINC00486, LINC00543, LINC00574, LINC00589, LINC00607, LINC00612, LINC00664, LINC00667, LINC00681, LINC00687, LINC00847, LINC00853, LINC00857, LINC00870,
LINC00877, LINC00881, LINC00886, LINC00921, LINC00940, LINC00941, LINC00970, LINC01013, LINC01098, LINC01101, LINC01115, LINC01124, LINC01126, LINC01133, LINC01134, LINC01144, LINC01176, LINC01206, LINC01215, LINC01227, LINC01239, LINC01241, LINC01252, LINC01258, LINC01271,
LINC01275, LINC01300, LINC01342, LINC01348, LINC01356, LINC01427, LINC01433, LINC01443, LINC01444, LINC01448, LINC01479, LINC01480, LINC01483, LINC01504, LINC01538, LINC01547, LINC01549, LINC01551, LINC01558, LINC01559, LINC01562, LINC01569, LINC01572, LINC01586, LINC01607,
LINC01609, LINC01619, LINC01635, LINC01671, LINC01686, LINC01695, LINC01703, LINC01730, LINC01770, LINC01775, LINC01778, LINC01779, LINC01812, LINC01843, LINC01844, LINC01852, LINC01867, LINC01877, LINC01888, LINC01892, LINC01893, LINC01905, LINC01913, LINC01941, LINC01956,
LINC01972, LINC01978, LINC01979, LINC01987, LINC02023, LINC02026, LINC02057, LINC02064, LINC02090, LINC02099, LINC02166, LINC02253, LINC02266, LINC02269, LINC02270, LINC02282, LINC02288, LINC02290, LINC02331, LINC02343, LINC02345, LINC02352, LINC02392, LINC02410, LINC02418,
LINC02432, LINC02453, LINC02454, LINC02482, LINC02532, LINC02541, LINC02550, LINC02576, LINC02583, LINC02593, LINC02615, LINC02617, LINC02642, LINC02674, LINC02693, LINC02709, LINC02747, LINC02756, LINC02759, LINC02762, LINC02846, LINC02863, LINC02889, LINC02909, LINC02950,
LINC02957, LINC02995, LINC03014, LINC03015, LINC03034, LINC03082, LINC03095, LINC03126, LINC03133, LINC03143, LINC03146, LINC03189, LINC03235, LIPA, LIPE, LIPG, LIPT1, LIPT2, LIPT2-AS1, LITATS1, LIX1L, LLGL2, LMAN1L, LMAN2, LMBRD1,
LMLN, LMNA, LMNTD1, LMNTD2, LMO2, LMO4, LMO7, LMTK1, LNC-LBCS, LNCATV, LNCMB1, LNPEP, LNX1-AS2, LNX2, LOC100128293, LOC100130612, LOC100131496, LOC100287808, LOC100288637, LOC100289230, LOC100289518, LOC100419046, LOC100419318, LOC100419739, LOC100419830,
LOC100421257, LOC100421343, LOC100506869, LOC100507053, LOC100507250, LOC100533634, LOC100652758, LOC100967223, LOC100996660, LOC101926907, LOC101927495, LOC101927557, LOC101927609, LOC101927687, LOC101927702, LOC101928053, LOC101928450, LOC101928596, LOC101928844, LOC101929270, LOC101929532, LOC101929566, LOC101929657, LOC102723690, LOC102723878,
LOC102724637, LOC102724700, LOC105274304, LOC105369885, LOC105370103, LOC105370473, LOC105370532, LOC105370777, LOC105371006, LOC105371062, LOC105371240, LOC105371430, LOC105371574, LOC105371734, LOC105371773, LOC105371899, LOC105372165, LOC105372424, LOC105372480, LOC105372558, LOC105372710, LOC105373496, LOC105373888, LOC105374041, LOC105374235,
LOC105374768, LOC105375861, LOC105375924, LOC105376314, LOC105377329, LOC105377797, LOC105378305, LOC105379109, LOC105379230, LOC107984643, LOC107984948, LOC107985213, LOC107985532, LOC107986237, LOC122526780, LOC124900193, LOC124900275, LOC124900282, LOC124900296, LOC124900320, LOC124900329, LOC124900339, LOC124900348, LOC124900361, LOC124900372,
LOC124900408, LOC124900414, LOC124900430, LOC124900431, LOC124900450, LOC124900922, LOC124901194, LOC124901197, LOC124901355, LOC124901405, LOC124901449, LOC124901582, LOC124901990, LOC124902108, LOC124902280, LOC124902542, LOC124902629, LOC124902803, LOC124902923, LOC124902964, LOC124903031, LOC124903094, LOC124903254, LOC124903372, LOC124903629,
LOC124904048, LOC124904154, LOC124904332, LOC124904478, LOC124904522, LOC124904546, LOC124904686, LOC124904813, LOC124904890, LOC124905119, LOC124905170, LOC124906194, LOC124906209, LOC124906377, LOC124907725, LOC124907880, LOC124909376, LOC124909425, LOC127814295, LOC389602, LOC390332, LOC441179, LOC645967, LOC730098, LOC730668,
LOC780529, LOC93429, LOH12CR2, LONP1, LONP2, LOXL2, LPAR6, LPCAT3, LPCAT4, LPGAT1, LPGAT1-AS1, LPIN1, LPIN3, LPP, LPP-AS2, LPXN, LRATD1, LRATD2, LRBA, LRCH1, LRFN4, LRIF1, LRIG1, LRIG2, LRIG3,
LRIG3-DT, LRP1, LRP10, LRP2BP, LRP3, LRP4-AS1, LRP5, LRP8, LRPAP1, LRPPRC, LRRC1, LRRC14, LRRC17, LRRC19, LRRC20, LRRC23, LRRC27, LRRC31, LRRC32, LRRC34, LRRC34P2, LRRC36, LRRC37A3, LRRC37A5P, LRRC40,
LRRC49, LRRC4C, LRRC51, LRRC56, LRRC63, LRRC66, LRRC69, LRRC75A, LRRC8A, LRRC8B, LRRC9, LRRFIP2, LRRIQ3, LRRK1, LRRK2, LRSAM1, LRWD1, LSG1, LSM1, LSM11, LSM14A, LSM14B, LSM5, LSM7, LSM8,
LSP1, LSR, LTA4H, LTAP1, LTB4R, LTB4R2, LTBP1, LTBP3, LTBP4, LTK, LTN1, LUC7L, LUC7L2, LUC7L3, LURAP1, LUZP1, LY6G6D, LY86, LY86-AS1, LY9, LYPD3, LYPD6B, LYPLA1, LYPLA2, LYPLAL1,
LYPLAL1-DT, LYRM2, LYRM4, LYRM7, LYSMD1, LYSMD4, LYST, LZTR1, LZTS2, MAB21L4, MACC1, MACF1, MACIR, MACO1, MACROD1, MACROD2, MACROH2A1, MAD1L1, MAD2L1, MAD2L1BP, MADCAM1, MADD, MAF1, MAFF, MAG,
MAGEC3, MAGED1, MAGI1, MAGI2, MAGI2-AS3, MAGOH, MAGOH-DT, MAGOHB, MAK16, MALAT1, MALL, MALRD1, MAML3, MAN1B1, MAN1B1-DT, MAN2A2, MAN2C1, MANBAL, MANCR, MANEAL, MAP1LC3A, MAP1LC3B, MAP1LC3B2, MAP2K2, MAP2K3,
MAP2K5, MAP2K5-DT, MAP2K6, MAP2K7, MAP3K11, MAP3K12, MAP3K13, MAP3K20, MAP3K21, MAP3K3, MAP3K4, MAP3K5, MAP3K6, MAP3K7, MAP3K8, MAP4, MAP4K1, MAP4K3, MAP4K4, MAP7-AS1, MAPDA, MAPK1, MAPK10, MAPK14, MAPK15,
MAPK1IP1L, MAPK3, MAPK6, MAPK6-DT, MAPK7, MAPK8IP1, MAPK8IP3, MAPKAPK5, MAPKAPK5-AS1, MAPKBP1, MAPRE2, MARCHF6, MARCHF6-DT, MARCHF7, MARCHF8, MARF1, MARK2, MARK4, MARVELD1, MARVELD2, MASP1, MAST2, MAST3, MAST4, MASTL,
MAT1A, MAT2A, MAT2B, MATN2, MATN4, MATR3, MAVS, MAX, MAZ, MB, MBD1, MBD2, MBD3, MBD4, MBD5, MBLAC2, MBNL1, MBNL1-AS1, MBOAT1, MBOAT2, MBP, MBTD1, MBTPS1, MBTPS2, MC1R,
MCCC1, MCCC2, MCEE, MCF2L, MCFD2, MCIDAS, MCL1, MCM10, MCM2, MCM3AP, MCM4, MCM5, MCM6, MCM7, MCM8-AS1, MCM9, MCOLN1, MCPH1, MCPH1-DT, MCRIP1, MCRIP2, MCRS1, MCTP1, MCTP2, MCU,
MCUB, MDC1, MDFIC, MDGA2, MDH1B, MDH2, MDM2, MDM4, ME2, MEA1, MECR, MED10, MED12, MED13, MED13L, MED14, MED15, MED15P9, MED16, MED18, MED19, MED20, MED21, MED23, MED24,
MED26, MED4, MED8, MED9, MEF2A, MEF2C, MEF2D, MEI4, MEIG1, MEIOC, MELK, MELTF, MELTF-AS1, MEMO1, MEN1, MEOX1, MEPCE, MEST, MESTIT1, MET, METAP1, METAP1D, Metazoa_SRP, METRNL, METTL1,
METTL13, METTL15, METTL17, METTL18, METTL21A, METTL22, METTL23, METTL25, METTL25B, METTL2A, METTL3, METTL9, MFAP3, MFF, MFF-DT, MFN1, MFN2, MFSD11, MFSD12, MFSD6, MGAT1, MGAT4A, MGAT4B, MGAT4EP, MGAT5,
MGC16275, MGLL, MGME1, MGP, MGST1, MGST2, MGST3, MIA2, MIA2-AS1, MIA3, MIATNB, MIB1, MICAL1, MICAL2, MICAL3, MICALL1, MICALL2, MICOS13, MICU1, MICU2, MIDN, MIEF1, MIEF2, MIEN1, MIER2,
MIER3, MIGA1, MIIP, MILIP, MINCR, MINDY1, MINDY2, MINDY2-DT, MINDY4, MINK1, MIOS, MIR101-2, MIR1185-2, MIR1225, MIR1226, MIR1243, MIR1284, MIR1302-3, MIR132, MIR133A1HG, MIR142HG, MIR1538, MIR17HG, MIR181A2, MIR181A2HG,
MIR181C, MIR183, MIR191, MIR194-1, MIR194-2HG, MIR200A, MIR200B, MIR200CHG, MIR2113HG, MIR2117HG, MIR212, MIR22HG, MIR301B, MIR30A, MIR3121, MIR3128, MIR3142HG, MIR3143, MIR3147, MIR3147HG, MIR3150BHG, MIR3153, MIR3165, MIR3168, MIR3177,
MIR3178, MIR3187, MIR3188, MIR3189, MIR3190, MIR3193, MIR31HG, MIR320A, MIR339, MIR33B, MIR34AHG, MIR3613, MIR3646, MIR3678, MIR3680-1, MIR378D2HG, MIR3921, MIR3922, MIR3928, MIR3936HG, MIR3938, MIR3939, MIR4256, MIR4258, MIR4273,
MIR4288, MIR4425, MIR4428, MIR4433B, MIR4435-2HG, MIR4453HG, MIR4458HG, MIR4463, MIR4466, MIR4470, MIR4479, MIR4505, MIR4515, MIR4519, MIR4521, MIR4522, MIR4527HG, MIR4530, MIR4531, MIR4635, MIR4637, MIR4638, MIR4665, MIR4673, MIR4674,
MIR4708, MIR4727, MIR4733HG, MIR4754, MIR4757, MIR4790, MIR4795, MIR5087, MIR5188, MIR519D, MIR524, MIR548AP, MIR548AU, MIR548AW, MIR548BB, MIR548D2, MIR548O, MIR548Z, MIR5695, MIR5696, MIR5708, MIR575, MIR577, MIR596, MIR6077,
MIR610, MIR6124, MIR6127, MIR638, MIR6715A, MIR6726, MIR6728, MIR6829, MIR6853, MIR7-3, MIR7-3HG, MIR7155, MIR760, MIR762HG, MIR8059, MIR9-1, MIR9-1HG, MIR933, MIR942, MIR96, MIR99AHG, MIR99B, MIRLET7E, MIS18A, MIS18BP1,
MISFA, MISP, MITD1, MITF, MIX23, MKI67, MKKS, MKLN1, MKNK2, MKRN1, MKRN2, MKS1, MLEC, MLF1, MLF1-DT, MLF2, MLH1, MLLT10, MLLT3, MLPH, MLXIP, MLYCD, MMAB, MMACHC, MMADHC,
MME, MMP1, MMP11, MMP14, MMP15, MMP8, MMP9, MMRN1, MMRN2, MMS19, MMS22L, MNAT1, MND1, MNS1, MNT, MNX1, MOB3A, MOB3C, MOCOS, MOCS2, MOCS2-DT, MOG, MOK, MON1A, MON2,
MORC1-AS1, MORC3, MORF4L1, MORF4L2, MORN2, MORN5, MOSPD3, MOV10, MOV10L1, MPC1, MPC2, MPDU1, MPDU1-AS1, MPDZ, MPEG1, MPHOSPH10, MPHOSPH10P1, MPHOSPH6, MPHOSPH8, MPHOSPH9, MPP3, MPRIP, MPV17, MPZL1, MPZL2,
MRAS, MRFAP1, MRFAP1L2, MRGPRG-AS1, MRGPRX3, MRI1, MRM1, MRM2, MRM3, MRNIP, MRNIP-DT, MROH1, MROH2A, MROH2B, MROH3P, MROH6, MROH7, MROH7-TTC4, MROH9, MRPL11, MRPL12, MRPL14, MRPL15, MRPL16, MRPL17,
MRPL18, MRPL19, MRPL20, MRPL21, MRPL24, MRPL28, MRPL3, MRPL30, MRPL32, MRPL33, MRPL34, MRPL35, MRPL36, MRPL37, MRPL38, MRPL40, MRPL43, MRPL44, MRPL46, MRPL48, MRPL49, MRPL50, MRPL51, MRPL52, MRPL53,
MRPL54, MRPL57, MRPL9, MRPS10, MRPS11, MRPS14, MRPS15, MRPS17, MRPS18A, MRPS18B, MRPS2, MRPS22, MRPS23, MRPS25, MRPS27, MRPS30, MRPS30-DT, MRPS31, MRPS31P5, MRPS35, MRPS35P2, MRPS5, MRPS7, MRS2, MRTFA,
MRTFB, MRTO4, MS4A1, MS4A14, MS4A7, MSANTD3, MSGN1, MSH2, MSH3, MSH4, MSH5, MSH5-SAPCD1, MSH6, MSI2, MSL2, MSL3, MSLNL, MSN, MSR1, MSRA, MSRB2, MST1, MST1R, MSTO1, MSX1,
MSX2, MT-CO1, MT-ND2, MT-ND3, MT-ND4, MT-ND4L, MT-ND6, MT-TE, MT-TG, MT-TI, MT-TM, MT-TP, MT-TQ, MT-TR, MT-TT, MT-TW, MT1E, MT1F, MT1G, MT1X, MT2A, MT4, MTA2, MTA3, MTAP,
MTARC2, MTCH1, MTCL3, MTCO1P48, MTCO3P12, MTCO3P47, MTCP1, MTCYBP44, MTDH, MTERF3, MTERF4, MTF1, MTF2, MTFMT, MTFP1, MTFR1L, MTFR2, MTG1, MTG2, MTHFD1, MTHFD1L, MTHFD2, MTHFD2L, MTHFR, MTHFS,
MTHFSD, MTIF2, MTIF3, MTLN, MTMR10, MTMR11, MTMR14, MTMR2, MTMR3, MTMR4, MTMR8, MTMR9, MTNAP1, MTND1P15, MTND1P20, MTND1P25, MTND5P11, MTND5P42, MTRES1, MTREX, MTRF1L, MTSS1, MTSS2, MTTP, MTUS1,
MTX1, MTX2, MUC1, MUC12, MUC12-AS1, MUC13, MUC5AC, MUC5B, MUC6, MVB12A, MVB12B, MVD, MVK, MX1, MXD1, MXD3, MXI1, MXRA7, MYADM, MYBBP1A, MYBL1, MYBL2, MYC, MYCBP, MYCBP2,
MYCBP2-AS1, MYCN, MYEOV, MYG1, MYH11, MYH13, MYH7B, MYH9, MYH9-DT, MYL12-AS1, MYL12A, MYL12B, MYL5, MYL6, MYL6B, MYLIP, MYO10, MYO15B, MYO19, MYO1B, MYO1C, MYO3B, MYO5B, MYO6, MYO7B,
MYO9A, MYOCD, MYORG, MYRF, MYZAP, MZB1, MZF1, MZT1, MZT2A, MZT2B, N4BP2L2, N4BP3, NAA16, NAA20, NAA30, NAA35, NAA38, NAA40, NAA50, NAA60, NAA80, NAAA, NAALADL2, NAB1, NAB2,
NABP1, NACA, NACA4P, NACC1, NADK, NADK2, NAE1, NAF1, NAGK, NAGLU, NAGS, NAIF1, NALT1, NAMPT, NAMPT-AS1, NANOS3, NANS, NAP1L1, NAP1L4, NAPA, NAPB, NAPRT, NARF, NARF-AS2, NARS1,
NARS1P2, NARS2, NAT10, NAT9, NAV1, NAV2, NAV3, NBEAL1, NBEAL2, NBN, NBPF1, NBPF26, NBR1, NCAPD2, NCAPD3, NCAPG, NCAPG2, NCAPH, NCBP1, NCBP2-AS1, NCBP3, NCDN, NCF2, NCKIPSD, NCLN,
NCOA2, NCOA4, NCOA5, NCOA6, NCOA7, NCOA7-AS1, NCOR1, NCOR2, NCS1, NCSTN, NDEL1, NDFIP2, NDFIP2-AS1, NDRG1, NDST2, NDST3, NDUFA12, NDUFA13, NDUFA2, NDUFA3, NDUFA6, NDUFA6-DT, NDUFA8, NDUFAF1, NDUFAF3,
NDUFAF4, NDUFAF5, NDUFAF6, NDUFAF8, NDUFB1, NDUFB10, NDUFB11, NDUFB1P2, NDUFB7, NDUFB8, NDUFB9, NDUFC1, NDUFC2, NDUFC2-KCTD14, NDUFS1, NDUFS2, NDUFS3, NDUFS4, NDUFS5, NDUFS6, NDUFS7, NDUFS8, NDUFV2, NDUFV2-AS1, NEAT1,
NEBL, NECAB3, NECTIN1, NECTIN3, NEDD4, NEDD4L, NEDD8, NEDD8-MDP1, NEDD9, NEIL1, NEK1, NEK11, NEK2, NEK2-DT, NEK5, NEK6, NEK7, NEK8, NEK9, NELFA, NELFCD, NELL2, NEMP1, NENFP3, NET1,
NEU1, NEU2, NEU3, NEURL1, NEURL1B, NEURL2, NEURL3, NEURL4, NF2, NFAT5, NFATC1, NFATC4, NFE2L1, NFE2L1-DT, NFE2L2, NFE2L3, NFIA, NFIB, NFIB-AS1, NFIC, NFKB1, NFKB2, NFKBIA, NFKBID, NFKBIE,
NFKBIL1, NFKBIZ, NFS1, NFX1, NFXL1, NFYA, NFYC, NGRN, NHEJ1, NHLRC2, NHLRC3, NIBAN1, NIBAN2, NIBAN3, NICOL1, NID2, NIF3L1, NIFK-AS1, NINJ2-AS1, NIP7, NIPA2, NIPAL1, NIPBL, NIPSNAP1, NIPSNAP2,
NIPSNAP3A, NKAP, NKAPD1, NKD1, NKIRAS1, NKTR, NKX2-4, NLGN1-AS1, NLRC5, NLRP4, NMB, NME1, NME1-NME2, NME2, NME6, NMRAL1, NMRK1, NMT2, NOC4L, NOCT, NOD1, NODAL, NOL10, NOL11, NOL12,
NOL3, NOL4L, NOL6, NOL7, NOL8, NOL9, NONO, NOP10, NOP14, NOP53, NOP56, NORAD, NOS1, NOS3, NOSIP, NOTCH1, NOX3, NOXA1, NOXO1, NPAS1, NPAS2, NPAT, NPC1, NPDC1, NPEPPS,
NPHP3, NPHP3-ACAD11, NPHP3-AS1, NPM1, NPNT, NPPA, NPR3, NPRL2, NPRL3, NPTN, NPY2R, NQO1, NQO1-DT, NR0B2, NR1D1, NR1H2, NR1H3, NR2C1, NR2C2, NR2C2AP, NR2F1, NR2F1-AS1, NR2F2, NR2F6, NR3C1,
NR3C2, NR4A1, NR4A2, NR4A3, NR6A1, NRCAM, NRDC, NRDE2, NREP-AS1, NRF1, NRG4, NRIP2, NRL, NRN1, NRP1, NRROS, NRXN3, NSA2, NSD3, NSDHL, NSF, NSFL1C, NSMCE1, NSMCE2, NSMCE4A,
NSRP1, NSUN2, NSUN4, NSUN5, NSUN6, NT5C, NT5C2, NT5C3A, NTF3, NTN3, NTNG2, NTPCR, NUB1, NUBP1, NUBP2, NUBPL, NUCB2, NUCKS1, NUCKS1P1, NUCLEOLIN, NUDCD1, NUDCD3, NUDT1, NUDT13, NUDT16,
NUDT16-DT, NUDT16L2P, NUDT17, NUDT18, NUDT3, NUDT5, NUDT6, NUDT9, NUF2, NUFIP2, NUGGC, NUMA1, NUP107, NUP133, NUP153, NUP155, NUP160, NUP188, NUP205, NUP210L, NUP37, NUP43, NUP62, NUP88, NUP93,
NUP93-DT, NUPR1, NUTF2, NUTM1, NUTM2B-AS1, NVL, NWD1, NXF1, NXPE2, NXPE4, OARD1, OAS1, OAZ1, OAZ3, OBSL1, OCIAD1, OCRL, ODAD1, ODAD3, ODAM, ODC1, ODF2, ODF2-AS1, ODF2L, OFD1,
OGA, OGDH, OGFOD2, OGFRL1, OGG1, OGT, OIP5-AS1, OLA1, OLMALINC, OMA1, OOSP1P1, OPA1, OPA3, OPN3, OPRL1, OPTN, OR10G9, OR14A16, OR14A2, OR1K1, OR4A18P, OR4H12P, OR4K13, OR52B3P, OR52B5P,
OR52M2P, OR55B1P, OR56B3P, OR5D17P, OR5D3, OR6B1, OR6C6, OR6F1, OR8I1P, OR8V1P, OR9Q1, ORAI1, ORC1, ORC2, ORC4, ORC5, ORMDL1, ORMDL3, OS9, OSBP2, OSBPL10, OSBPL11, OSBPL1A, OSBPL6, OSBPL7,
OSBPL9P3, OSCAR, OSER1, OSER1-DT, OSGEP, OSGIN2, OSR2, OSTC, OSTF1, OSTN-AS1, OTP, OTUD1, OTUD4, OTUD5, OTUD6B, OTUD6B-AS1, OTULIN, OTULIN-DT, OTX2, OVOL1, OVOL2, OXCT1, OXLD1, OXNAD1, OXR1,
OXSR1, OXTR, P2RX4, P2RX5, P2RY10, P2RY12, P3H1, P3H3, P4HB, P4HTM, PA2G4, PABIR1, PABPC1, PABPC4, PABPN1, PACRG-AS2, PACSIN2, PAFAH1B1, PAFAH1B2, PAFAH1B3, PAFAH2, PAGR1, PAH, PAICS, PAIP2,
PAK1, PAK6-AS1, PALD1, PALM2AKAP2-AS1, PAM, PAN2, PAN3, PANK2, PANX1, PAOX, PAPLN, PAPOLA, PAPOLG, PAPSS1, PAPSS2, PAQR8, PARAIL, PARD3, PARD3B, PARK7, PARL, PARN, PARP10, PARP12, PARP14,
PARP16, PARP2, PARP3, PARP4, PARP6, PARP9, PARPBP, PARVA, PARVB, PASK, PATJ, PATZ1, PAWR, PAX8, PAX8-AS1, PAXBP1, PAXIP1, PBK, PBX1, PCAT19, PCBP1, PCBP1-AS1, PCBP2, PCBP4, PCCA,
PCDH1, PCDH9, PCDHA5, PCDHB1, PCDHB14, PCDHGA3, PCDHGA6, PCDHGC3, PCED1B, PCED1B-AS1, PCGEM1, PCGF1, PCGF2, PCIF1, PCK1, PCK2, PCLAF, PCM1, PCMTD1, PCMTD2, PCNA, PCNP, PCNT, PCNX3, PCNX4,
PCNX4-DT, PCOLCE2, PCSK4, PCSK5, PCSK6, PCSK9, PCYT2, PDCD4, PDCD6, PDCD6IP, PDCL3, PDCL3P7, PDE1C, PDE4B, PDE4C, PDE4D, PDE4D-AS1, PDE4DIPP6, PDE5A, PDE6D, PDE7A, PDE9A, PDF, PDGFC, PDGFRA,
PDGFRB, PDGFRL, PDHX, PDIA2, PDIA4, PDIA6, PDIK1L, PDLIM1, PDLIM2, PDLIM3, PDLIM7, PDP1, PDRG1, PDS5B, PDSS1, PDSS2, PDXDC1, PDXDC2P, PDXDC2P-NPIPB14P, PDXK, PDYN-AS1, PDZD11, PDZD2, PDZD7, PDZK1IP1,
PDZPH1P, PDZRN3, PEAK1, PECAM1, PECR, PEDS1, PEDS1-UBE2V1, PEF1, PELI3, PELO-AS1, PELP1-DT, PEMT, PER1, PES1P1, PEX1, PEX10, PEX11A, PEX11B, PEX11G, PEX12, PEX13, PEX14, PEX16, PEX19, PEX26,
PEX3, PEX39, PFDN1, PFDN4, PFDN5, PFKFB3, PFKFB3-AS1, PFKFB4, PFKL, PFKM, PFN1, PGAM1, PGAM5, PGAP3, PGAP4, PGAP6, PGBD1, PGBD4, PGD, PGGT1B, PGK1, PGLS, PGLS-DT, PGM2, PGM3,
PGP, PGRMC2, PGS1, PHACTR2, PHACTR4, PHAF1, PHAX, PHC1, PHC2, PHC3, PHF1, PHF11, PHF12, PHF13, PHF14, PHF19, PHF20L1, PHF21A, PHF21B, PHF23, PHF5A, PHF7, PHGDH, PHGR1, PHKB,
PHKG2, PHLDA1, PHLDA1-AS1, PHLDA2, PHLDB1, PHLDB3, PHLPP1, PHOSPHO2, PHPT1, PHRF1, PHTF2, PHYKPL, PI4K2B, PI4KA, PIAS1, PIAS2, PIAS3, PIAS4, PICALM, PICART1, PICK1, PIERCE1, PIERCE2, PIEZO1, PIEZO2,
PIGB, PIGC, PIGG, PIGM, PIGN, PIGO, PIGO-AS1, PIGQ, PIGR, PIGS, PIGT, PIGV, PIGW, PIGX, PIGZ, PIH1D2, PIK3C2A, PIK3C2B, PIK3CA, PIK3CA-DT, PIK3CG, PIK3R1, PIK3R2, PIK3R3, PIKFYVE,
PIM3, PIMREG, PIN1, PIN1-DT, PINK1, PINX1, PIP4K2A, PIP4K2B, PIP4P1, PIP5K1A, PIP5K1B, PIPOX, PISD, PITHD1, PITPNB, PITPNC1, PITPNM1, PITPNM2, PITX1-AS1, PIWIL1, PIWIL2, PIWIL4, PJVK, PKD1, PKD1-AS1,
PKD2, PKHD1L1, PKIA, PKIB, PKM, PKMYT1, PKN2, PKNOX2, PKP2, PKP3, PKP4, PKP4-AS1, PLA2G12A, PLA2G2A, PLA2G4B, PLA2G7, PLAA, PLAAT3, PLAC8, PLAGL1, PLAGL2, PLAUR, PLCB4, PLCE1-AS2, PLCXD2,
PLD3, PLEC, PLEK, PLEK2, PLEKHA1, PLEKHA2, PLEKHA5, PLEKHA6, PLEKHA7, PLEKHA8, PLEKHA8P1, PLEKHB2, PLEKHD1, PLEKHF2, PLEKHG1, PLEKHG2, PLEKHG3, PLEKHG5, PLEKHH1, PLEKHJ1, PLEKHM1, PLGRKT, PLIN4, PLK1, PLK2,
PLK3, PLLP, PLOD2, PLPBP, PLPP2, PLPP3, PLPP5, PLPP6, PLPPR1, PLS1, PLS3-AS1, PLSCR1, PLSCR2, PLXDC1, PLXNB2, PLXNC1, PLXNC1-AS1, PMAIP1, PMEL, PMF1, PMF1-BGLAP, PMPCB, PMS1, PMS2CL, PMS2P4,
PNISR, PNKD, PNO1, PNOC, PNP, PNPLA6, PNPLA8, PNPT1, PNRC1, PNRC1-DT, PNRC2, POC1B-GALNT4, POC5, PODXL2, POFUT1, POFUT3, POFUT4, POGLUT2, POGZ, POLA2, POLB, POLD1, POLD2, POLD3, POLDIP3,
POLE, POLE3, POLG, POLG-DT, POLG2, POLH, POLI, POLL, POLM, POLQ, POLR1C, POLR1F, POLR1G, POLR1H, POLR1HASP, POLR2E, POLR2F, POLR2I, POLR2J3-UPK3BL2, POLR2K, POLR3A, POLR3B, POLR3C, POLR3D, POLR3E,
POLR3G, POLR3GL, POLR3K, POLRMT, POMGNT1, POMK, POMP, POMT1, POP1, PORCN, POTEF, POU2AF1, POU2F1, POU2F2, POU6F1, PPA1, PPA2, PPARA, PPAT, PPCDC, PPCS, PPDPF, PPFIA2, PPFIA3, PPFIBP2,
PPHLN1, PPIAP27, PPIAP44, PPIAP84, PPID, PPIE, PPIF, PPIG, PPIH, PPIL3, PPIL4, PPIL6, PPL, PPM1A, PPM1B, PPM1D, PPM1J, PPM1K, PPM1K-DT, PPOX, PPP1CA, PPP1CB, PPP1R10, PPP1R12B, PPP1R12C,
PPP1R13B, PPP1R13L, PPP1R14B, PPP1R14B-AS1, PPP1R15B, PPP1R16A, PPP1R18, PPP1R1B, PPP1R2, PPP1R26, PPP1R26-AS1, PPP1R27, PPP1R35, PPP1R36, PPP1R37, PPP1R3D, PPP1R3E, PPP1R7, PPP1R8, PPP1R9B, PPP2CA, PPP2R1A, PPP2R2A, PPP2R2D, PPP2R5A,
PPP2R5B, PPP2R5C, PPP2R5E, PPP3CB, PPP3CB-AS1, PPP3CC, PPP3R1, PPP4C, PPP4R2, PPP4R3A, PPP4R3B, PPP4R3B-DT, PPP5C, PPP6C, PPP6R1, PPRC1, PPT1, PPTC7, PPWD1, PQBP1, PRADC1, PRAF2, PRANCR, PRCC, PRCP,
PRDM1, PRDM10, PRDM11, PRDM15, PRDM2, PRDM4, PRDM5, PRDX1, PRDX2, PRDX4, PRDX5, PREB, PRELID1, PRELID2, PRELID3A, PRELID3B, PRELID3BP5, PRH1, PRH1-PRR4, PRICKLE1, PRIM1, PRIM2, PRIMPOL, PRKAA1, PRKAB1,
PRKAB2, PRKACB, PRKAR1A, PRKAR2A, PRKAR2A-AS1, PRKCD, PRKCE, PRKCH, PRKCH-AS1, PRKCH-AS2, PRKCI, PRKCQ, PRKCSH, PRKCZ, PRKDC, PRKG1, PRKG1-AS1, PRKG2-AS1, PRKN, PRKRA, PRKRIP1, PRMT1, PRMT2, PRMT3, PRMT5,
PRMT5-DT, PRMT6, PROKR1, PROM2, PRORSD1P, PROS1, PROSER1, PROSER2, PROSER3, PROX1, PROX1-AS1, PRP4K, PRPF18, PRPF19, PRPF38A, PRPF38B, PRPF39, PRPF39-DT, PRPF4, PRPF40A, PRPF40B, PRPF6, PRPSAP1, PRR11, PRR12,
PRR15, PRR15L, PRR23B, PRR3, PRR4, PRR5, PRR5L, PRRC2A, PRRC2C, PRRG2, PRRG4, PRRT2, PRRT3-AS1, PRSS12, PRSS2, PRSS22, PRSS23, PRSS27, PRSS35, PRUNE2, PRX, PRXL2B, PRXL2C, PSCA, PSD,
PSD4, PSEN1, PSG1, PSIP1, PSMA1, PSMA2, PSMA2P3, PSMA3-AS1, PSMA5, PSMA5P1, PSMA6, PSMB10, PSMB3, PSMB3P1, PSMB5, PSMB7, PSMB8-AS1, PSMB9, PSMC1P6, PSMC2, PSMC3, PSMC3IP, PSMC3P1, PSMC4, PSMC5,
PSMC6, PSMD1, PSMD11, PSMD12, PSMD13, PSMD14, PSMD14-DT, PSMD3, PSMD4, PSMD5, PSMD8, PSMD9, PSME1, PSME2, PSME2P3, PSME2P4, PSME3IP1, PSME4, PSMG2, PSORS1C1, PSORS1C2, PSPC1, PSTK, PSTPIP1, PSTPIP2,
PTAR1, PTBP1, PTBP3, PTCD1, PTCD2, PTCD3, PTCH1, PTCSC3, PTDSS1, PTDSS2, PTEN, PTER, PTGDR, PTGES2, PTGES2-DT, PTGES3, PTGFRN, PTGR3, PTHLH, PTK2, PTK2B, PTK6, PTMA, PTOV1, PTOV1-AS1,
PTP4A2, PTP4A3, PTPA, PTPDC1, PTPN11, PTPN12, PTPN13, PTPN14, PTPN21, PTPN23, PTPN3, PTPN4, PTPN6, PTPN9, PTPRB, PTPRC, PTPRD-AS1, PTPRE, PTPRF, PTPRG, PTPRH, PTPRK, PTPRM, PTPRO, PTPRQ,
PTPRU, PTPRZ1, PTRH2, PTRHD1, PTTG1IP, PUF60, PUM1, PUM2, PUM3, PURA, PURB, PUS1, PUS10, PUS3, PUS7, PVALEF, PWP1, PWWP2A, PWWP3A, PXMP2, PXN, PXYLP1, PYCR1, PYCR2, PYCR3
